Organism: Mus musculus (genes given as human orthologs)
Source: Harmonizome dataset MPO Gene-Phenotype Associations
Set type: phenotype
Association: gene-phenotype associations from phenotyping studies of knockout mice
Measurement: association by various assays depending on phenotype

Genes (40):
ABCB7, AIRN, ARID4A, ARID4B, ASCL2, ASIP, AXIN1, CDKN1C, CITED1, DIO3, DLK1, DNMT1, EHMT2, G6PD, GNAS, GRB10, H19, HDAC8, HELLS, IGF2, IGF2R, KCNQ1OT1, MAGEL2, MEG3, MEST,
NDN, PEG10, PEG3, PHLDA2, PLAC1, PLAGL1, RASGRF1, SGCE, SMCHD1, SNRPN, TSIX, UBE3A, XIST, ZFP42, ZFP57

Gene set: genetic imprinting
Any process that modulates the frequency, rate or extent of the chemical reactions and pathways involving macromolecules by a mechanism that is mediated by DNA, is mitotically or meiotically heritable, or is stably self-propagated in the cytoplasm of a resting cell, and does not entail a change in DNA sequence. (Gene Ontology, GO_0071514)
Link: http://www.informatics.jax.org/searches/Phat.cgi?id=MP:0003121
